Compound: PD051007
Species: Homo sapiens
Database: Probes & Drugs

Targets (27):
- ADRA2A (adrenoceptor alpha 2A): biochemical pActivity 5.67
- CHRM1 (cholinergic receptor muscarinic 1): biochemical pActivity 4.7
- CYP1A2 (cytochrome P450 family 1 subfamily A member 2): biochemical pActivity 5.55
- HSD17B10 (hydroxysteroid 17-beta dehydrogenase 10): biochemical pActivity 4.9
- HTR1A (5-hydroxytryptamine receptor 1A): agonist; biochemical pActivity 9.85; cellular pActivity 9.34
- HTR1B (5-hydroxytryptamine receptor 1B): agonist; biochemical pActivity 8.25; cellular pActivity 8.9
- HTR1D (5-hydroxytryptamine receptor 1D): agonist; biochemical pActivity 9.1
- HTR1E (5-hydroxytryptamine receptor 1E): agonist; biochemical pActivity 5.3
- HTR1F (5-hydroxytryptamine receptor 1F): agonist; biochemical pActivity 6.1
- HTR2A (5-hydroxytryptamine receptor 2A): agonist; biochemical pActivity 6.5
- HTR2B (5-hydroxytryptamine receptor 2B): agonist; biochemical pActivity 6.8
- HTR2C (5-hydroxytryptamine receptor 2C): agonist; biochemical pActivity 5.95; cellular pActivity 5.6
- HTR3A (5-hydroxytryptamine receptor 3A): biochemical pActivity 4.71
- HTR3B (5-hydroxytryptamine receptor 3B): biochemical pActivity 4.71
- HTR4 (5-hydroxytryptamine receptor 4): biochemical pActivity 5.2
- HTR5A (5-hydroxytryptamine receptor 5A): agonist; biochemical pActivity 7.7
- HTR5BP (5-hydroxytryptamine receptor 5B, pseudogene): agonist; biochemical pActivity 7.4
- HTR6 (5-hydroxytryptamine receptor 6): agonist; biochemical pActivity 6.1; cellular pActivity 6.0
- HTR7 (5-hydroxytryptamine receptor 7): agonist; biochemical pActivity 9.4; cellular pActivity 9.4
- KMT2A (lysine methyltransferase 2A): biochemical pActivity 4.4
- LMNA (lamin A/C): biochemical pActivity 4.55
- MEN1 (menin 1): biochemical pActivity 4.4
- NFO: biochemical pActivity 4.25
- SLC6A2 (solute carrier family 6 member 2): biochemical pActivity 5.58
- TDP1 (tyrosyl-DNA phosphodiesterase 1): biochemical pActivity 6.0
- TMEM97 (transmembrane protein 97): biochemical pActivity 5.34
- TSHR (thyroid stimulating hormone receptor): biochemical pActivity 5.2
